# Treacher Collins syndrome

Organism: Caenorhabditis elegans
Source: Alliance of Genome Resources disease annotations
Evidence codes: IEA electronic annotation

A syndrome that is characterized by bilateral and symmetric downslanting palpebral fissures, malar hypoplasia, micrognathia, and external ear abnormalities.

Associated genes (4):
- rpac-19 (putative DNA-directed RNA polymerases I and III subunit RPAC2): implicated via orthology, IEA based on polr1d (Dre)
- rpac-40 (DNA-directed RNA polymerases I and III subunit RPAC1): implicated via orthology, IEA based on polr1c (Dre)
- rpoa-2 (DNA-directed RNA polymerase I subunit RPA2 homolog): implicated via orthology, IEA based on polr1b (Dre)
- eftu-2 (Tr-type G domain-containing protein): implicated via orthology, IEA based on eftud2 (Dre)

Identifier: DOID:2908
Synonyms: Franceschetti syndrome; Mandibulofacial Dysostosis (MFD1); MFD1; TCS
Parent terms: is a autosomal dominant disease; is a syndrome; is a Mandibulofacial Dysostosis
Child terms with annotated genes: Treacher Collins syndrome 2 (2); Treacher Collins syndrome 3 (1); Treacher Collins syndrome 4 (1)
